Pyruvate metabolism
Homo sapiens, miEAA, miRPathDB KEGG mature

microRNAs (5):
- hsa-miR-1255b-2-3p
- hsa-miR-425-5p
- hsa-miR-548ao-5p
- hsa-miR-548ax
- hsa-miR-5585-5p
